negative regulation of protein sumoylation
Arabidopsis thaliana, Gene Ontology annotations

Any process that stops, prevents, or reduces the frequency, rate or extent of the addition of SUMO groups to a protein.

Identifier: GO:0033234
Synonyms: negative regulation of sumoylation
Parent terms: is a regulation of protein sumoylation; is a negative regulation of protein modification by small protein conjugation or removal
Regulates: negatively regulates protein sumoylation
Aspect: biological process
Evidence codes: IMP mutant phenotype

Genes annotated directly (1):
- NUA (nuclear pore anchor): acts upstream of or within, IMP PMID:17513499
